Leg dystonia
Homo sapiens, Human Phenotype Ontology gene annotations

A type of dystonia (abnormally increased muscular tone causing fixed abnormal postures) that affects muscles of the legs.

Identifier: HP:0031959
Parent terms: is a Limb dystonia

Genes with this phenotype in their diseases (9):
- GFM2 (GTP dependent ribosome recycling factor mitochondrial GFM2): Combined oxidative phosphorylation defect type 39 (ORPHA:565624, occasional)
- AOPEP (aminopeptidase O (putative)): dystonia 31 (OMIM:619565, 4/5)
- KMT2B (lysine methyltransferase 2B): Dystonia 28 (ORPHA:589618, frequent)
- VPS16 (VPS16 core subunit of CORVET and HOPS complexes): dystonia 30 (OMIM:619291, 3/19)
- ACTB (actin beta): developmental malformations-deafness-dystonia syndrome (OMIM:607371, 2/2)
- NUP54 (nucleoporin 54): dystonia 37, early-onset, with striatal lesions (OMIM:620427, 1/3)
- SGCE (sarcoglycan epsilon): myoclonic dystonia 11 (OMIM:159900, 1/4)
- FTL (ferritin light chain): Neuroferritinopathy (ORPHA:157846, frequent)
- PARK7 (Parkinsonism associated deglycase): autosomal recessive early-onset Parkinson disease 7 (OMIM:606324, 1/2)
